Organism: Homo sapiens
Source: ChEA3 tissue library, breast
Content: genes co-expressed with the factor in samples of this tissue

Co-expressed genes (300):
TAF8, FAM221A, PABIR3, RP11-307A17.2, HAMP, TSSC2, ENPP6, BBS5, RP11-551L14.4, ZNF483, AP006285.1, AP006285.2, ZNF321P, TSLIG3C, FUT1, CFAP97D1, AMDHD1, LMNTD1, SLC22A20P, ZNF397, RNF11P2, RP5-961K14.2, ST13P15, TBPL2, NAP1L6P,
ZNF567, LINC02210, AP000936.5, CTC-539A10.7, C2CD3, SLC71A3P, SPIRE2, NKAPP1, RPS7P9, AKR1B1P8, ECD, DEPDC4, SLC35E3, AC026248.1, SEC14L6, POLR2D, DACT3, AC063976.7, FBLN7, TAS2R43, ST8SIA5, CD160, RP5-1198O20.5, RP4-701O16.5, PCDH11Y,
SUGT1P3, CHCHD3P2, GIMAP1, RP11-641C17.2, AL137860.1, ASB11, TCEANC2, ZBTB8B, CLUHP10, MSANTD1, RP11-688D15.2, ESRRAP2, RP11-673D15.8, ZBTB25, FRG2EP, BOLA2P2, AIMP1P1, ARL5C, RP11-79P5.10, RP11-429P3.2, CSNK1A1P3, RP5-935K16.2, RNGTTP1, OR9I3P, DHODH,
OR56A4, SPIN2A, ZNF847P, ZNF725P, RIPK3, MRPL50P1, XXBAC-BPG13B8.11, MAS1LP1, ATP6V1G1P7, GAB4, GTPBP10, TRAV15, AE000659.41, RP11-193H5.9, DNAJA1P6, AP000641.1, PLA2G4C, NDUFA5P9, PTP4A1P7, ZNF891, AC004854.5, AC073135.3, SYF2P2, HNRNPA3P12, ARMS2,
AC079448.1, IL4, CT476828.11, CT476828.22, NCR2, GAPDHP50, RP11-170L3.7, ZNF383, FNBP4, DHRS4, LCA5L, HSCB, TBC1D24, LYRM7, RP11-301G23.1, KRT18P33, UPRT, KRT18P6, LRRC57, SEC11A, C1QA, NMNAT1, RP3-509I19.1, RP11-616M22.10, RP11-124D2.7,
ACBD7, RNF207, RP11-820K3.3, SPACA6, RP11-359H18.2, RP11-193H5.7, OR10D4P, C2orf81, TIMM23B, GAPDHP31, RTN3P1, HTR3B, HMGN2P11, AC136352.3, NRXN3, OR4F13P, FRG2C, SCN10A, RP11-365F18.3, FCAR, RRAS, ORC2, TUNAR, ZNF726, AC114760.1,
SLC25A15P4, DLEU1, RP11-270F18.2, OR5AP2, RNASE10, RP11-208P4.1, FAAP24, CTD-2192J16.17, LILRA5, C20orf144, FRG2B, AC016712.1, AC069542.1, SLC36A2, OR2L8, RP11-763B22.11, TAS2R4, CA14, INSL6, METTL21A, MORN4, LRRC34, RP11-58E21.1, DAPK2, RP11-111M22.2,
PNLIP, CTD-2554C21.2, LINC03042, CA5A, ZNF556, ZNF793, RARRES2P11, NDE1P2, UNC45B, MYT1L, SETDB2, MTCYBP14, RP11-114G11.3, CCDC186, UBE2L5, CTA-242H14.1, HNMT, CATSPER2, RP11-809N15.3, ELOCP33, MTO1, OR10G8, RP11-629O4.1, AC114812.9, RP11-209M4.1,
METTL2B, GTF2IRD2, KRT18P7, CRIPTO3, SLC26A8, SLC24A4, MAGEB6, ATP1A4, CRYBB2P1, BNIP3P37, OR2T35, ZNF506, PCDHGA6, AIRE, SMIM8, TANGO2, ACTG1P9, PKD2L2, STPG1, ZNF665, RPS6KA5, SFI1, DRAXIN, ZNF283, AFMID,
EFCAB11, PAPOLG, TYW5, PSMD10P2, ZNF829, YIPF4, KRT18P51, GCNT3, TCF23, RP11-404K5.2, OR7D2, ZNF596, NANOG, RCSD1, OPA3, SENP7, ACSBG1, RP11-57B24.1, NANOGP6, WHAMM, PSPN, SPIN2B, ZNF713, OPRD1, AP1M1,
RGR, IZUMO1, PRKY, LRRC19, SF3A3P1, PIF1, LRMDA, CIBAR1P2, DISC1, AP000347.2, PKD1L2, OR6X1, CLUHP5, RP11-77H9.1, NSRP1, KRT18P37, RP11-44F14.1, EFL1P1, METTL8, RIMS2, SLC5A5, CRPPA, AC078899.3, C5AR2, FAM178B,
DUSP19, RILPL2, BEST1, POTEH, BNIP3P28, MORN3, TMEM236, ZDHHC24, IGHVII-20-3, ST18, SMIM31, CATSPERG, SH2D3A, ZNF566, CYB5R5, HYKK, POU5F1B, DCX, RP1-296G17.3, TMEM192, TAS2R30, RP11-586D19.1, CFLAR, FBXO40, RP11-1109M24.14

Transcription factor: ZNF791 (zinc finger protein 791)
